# acireductone dioxygenase (Ni2+-requiring) activity

Organism: Xenopus tropicalis
Source: Gene Ontology annotations
Aspect: molecular function
Evidence codes: IEA electronic annotation

Catalysis of the reaction: 1,2-dihydroxy-5-(methylthio)pent-1-en-3-one + O2 = 3-(methylthio)propanoate + CO + formate.

Genes annotated directly (2):
- adi1 (acireductone dioxygenase 1): enables, IEA
- adi1l (acireductone dioxygenase 1 like): enables, IEA

Identifier: GO:0010308
Parent terms: is a oxidoreductase activity, acting on single donors with incorporation of molecular oxygen, incorporation of two atoms of oxygen
